# GO0051279 regulation of release of sequestered calcium ion into cytosol

Organism: Homo sapiens
Source: miEAA, miRWalk GO mature

microRNAs (14):
hsa-let-7b-5p, hsa-let-7e-5p, hsa-miR-122-5p, hsa-miR-185-5p, hsa-miR-18a-5p, hsa-miR-222-3p, hsa-miR-23b-3p, hsa-miR-27b-3p, hsa-miR-320a-3p, hsa-miR-328-3p, hsa-miR-335-5p, hsa-miR-615-3p, hsa-miR-877-3p, hsa-miR-92a-3p
